# Decreased memory B cell proportion

Organism: Homo sapiens
Source: Human Phenotype Ontology gene annotations

A reduction in the normal proportion of memory B cells (CD19+/CD27+) in circulation relative to the total number of B cells. Memory B cells develop from naive B cells. Upon antigen rechallenge, memory B cells rapidly expand and differentiate into plasma cells under the cognate control of memory Th cells (Phase IV).

Genes with this phenotype in their diseases (13):
- ARHGEF1 (Rho guanine nucleotide exchange factor 1): immunodeficiency 62 (OMIM:618459, 2/2)
- BACH2 (BACH transcriptional regulator 2): immunodeficiency 60 (OMIM:618394, 3/3)
- CTPS1 (CTP synthase 1): combined immunodeficiency due to CTPS1 deficiency (OMIM:615897, 5/5)
- ELF4 (E74 like ETS transcription factor 4): autoinflammatory syndrome, familial, X-linked, Behcet-like 2 (OMIM:301074, 1/1)
- IKBKB (inhibitor of nuclear factor kappa B kinase subunit beta): immunodeficiency 15a (OMIM:618204, 2/2)
- IL27RA (interleukin 27 receptor subunit alpha): Immunodeficiency 134 (Epstein-Barr virus-specific) (OMIM:621405, 2/3)
- IRF4 (interferon regulatory factor 4): immunodeficiency 131 (OMIM:621097, 2/2)
- KDM6A (lysine demethylase 6A): Kabuki syndrome 1 (OMIM:147920, 11/13)
- KMT2D (lysine methyltransferase 2D): Kabuki syndrome 1 (OMIM:147920, 11/13)
- POMP (proteasome maturation protein): proteasome-associated autoinflammatory syndrome 2 (OMIM:618048, 2/2)
- PRKCD (protein kinase C delta): autoimmune lymphoproliferative syndrome, type III caused by mutation in PRKCD (OMIM:615559, 1/1)
- SP110 (SP110 nuclear body protein): Hepatic veno-occlusive disease-immunodeficiency syndrome (ORPHA:79124, frequent)
- TOM1 (target of myb1 membrane trafficking protein): immunodeficiency 85 and autoimmunity (OMIM:619510)

Further genes annotated to more specific terms (22):
TET2, POLD3, LCP2, CD19, FNIP1, REL, HYOU1, MAP3K14, LRBA, PTCRA, ITPR3, SOCS1, CD40LG, IL21, CTNNBL1, IKZF2, IRF2BP2, PLCG2, PIK3CD, IL6R, ICOSLG, ICOS

Identifier: HP:0030374
Parent terms: is a Abnormal memory B cell proportion
Child terms with annotated genes: Decreased class-switched memory B cell proportion (23); Decreased unswitched memory B cell proportion (2)
